Organism: Homo sapiens
Source: Harmonizome dataset NURSA Protein Complexes
Set type: protein complex
Association: protein-protein complex associations by identification of protein in complex recovered using IP-MS
Measurement: protein complex by immuno-precipitation followed by mass spectrometry

Genes (149):
- LUC7L3 (LUC7 like 3 pre-mRNA splicing factor)
- TSPAN3 (tetraspanin 3)
- RBM25 (RNA binding motif protein 25)
- TCOF1 (treacle ribosome biogenesis factor 1)
- EEF1A1 (eukaryotic translation elongation factor 1 alpha 1)
- RBM39 (RNA binding motif protein 39)
- HSPA5 (heat shock protein family A (Hsp70) member 5)
- VIM (vimentin)
- RBM23 (RNA binding motif protein 23)
- NDRG1 (N-myc downstream regulated 1)
- H1-1 (H1.1 linker histone, cluster member)
- GTF3C3 (general transcription factor IIIC subunit 3)
- TOP1 (DNA topoisomerase I)
- FIP1L1 (factor interacting with PAPOLA and CPSF1)
- SMARCB1 (SWI/SNF related BAF chromatin remodeling complex subunit B1)
- EEF1G (eukaryotic translation elongation factor 1 gamma)
- RPL7A (ribosomal protein L7a)
- HNRNPM (heterogeneous nuclear ribonucleoprotein M)
- MKI67 (marker of proliferation Ki-67)
- LUC7L (LUC7 like)
- HSPA8 (heat shock protein family A (Hsp70) member 8)
- GTF3C1 (general transcription factor IIIC subunit 1)
- TUBA1B (tubulin alpha 1b)
- KIF23 (kinesin family member 23)
- SMARCA4 (SWI/SNF related BAF chromatin remodeling complex subunit ATPase 4)
- ZC3H7A (zinc finger CCCH-type containing 7A)
- CRMP1 (collapsin response mediator protein 1)
- CHD7 (chromodomain helicase DNA binding protein 7)
- PCBP2 (poly(rC) binding protein 2)
- ZC3HAV1 (zinc finger CCCH-type containing, antiviral 1)
- HNRNPK (heterogeneous nuclear ribonucleoprotein K)
- SHANK3 (SH3 and multiple ankyrin repeat domains 3)
- NOP58 (NOP58 ribonucleoprotein)
- NUMA1 (nuclear mitotic apparatus protein 1)
- SP140 (SP140 nuclear body protein)
- HELLS (helicase, lymphoid specific)
- PRDX2 (peroxiredoxin 2)
- NOLC1 (nucleolar and coiled-body phosphoprotein 1)
- IQGAP1 (IQ motif containing GTPase activating protein 1)
- RPLP0 (ribosomal protein lateral stalk subunit P0)
- RPRD2 (regulation of nuclear pre-mRNA domain containing 2)
- PPIB (peptidylprolyl isomerase B)
- CARM1 (coactivator associated arginine methyltransferase 1)
- POLDIP3 (DNA polymerase delta interacting protein 3)
- ANAPC4 (anaphase promoting complex subunit 4)
- RUVBL1 (RuvB like AAA ATPase 1)
- HCFC2 (host cell factor C2)
- HCFC1 (host cell factor C1)
- RIF1 (replication timing regulatory factor 1)
- GATAD2A (GATA zinc finger domain containing 2A)
- HNRNPAB (heterogeneous nuclear ribonucleoprotein A/B)
- RPL3 (ribosomal protein L3)
- NUCLEOLIN (nucleolin multifunctional protein)
- RPL10 (ribosomal protein L10)
- NHP2 (NHP2 ribonucleoprotein)
- H1-3 (H1.3 linker histone, cluster member)
- HSPD1 (heat shock protein family D (Hsp60) member 1)
- XRCC6 (X-ray repair cross complementing 6)
- MORC3 (MORC family CW-type zinc finger 3)
- ECT2 (epithelial cell transforming 2)
- RPL8 (ribosomal protein L8)
- DDX21 (DExD-box helicase 21)
- PUF60 (poly(U) binding splicing factor 60)
- EEF1A2 (eukaryotic translation elongation factor 1 alpha 2)
- MVP (major vault protein)
- RACGAP1 (Rac GTPase activating protein 1)
- DPYSL2 (dihydropyrimidinase like 2)
- DDX52 (DExD-box helicase 52)
- SBF1 (SET binding factor 1)
- NOP56 (NOP56 ribonucleoprotein)
- HSP90AA1 (heat shock protein 90 alpha family class A member 1)
- CAPRIN1 (cell cycle associated protein 1)
- TUBB4B (tubulin beta 4B class IVb)
- ACTB (actin beta)
- FHL3 (four and a half LIM domains 3)
- MTMR1 (myotubularin related protein 1)
- CDC5L (cell division cycle 5 like)
- PKD1 (polycystin 1, transient receptor potential channel interacting)
- RPS3A (ribosomal protein S3A)
- RPL13 (ribosomal protein L13)
- DIDO1 (death inducer-obliterator 1)
- HSPA9 (heat shock protein family A (Hsp70) member 9)
- U2SURP (U2 snRNP associated SURP domain containing)
- HNRNPU (heterogeneous nuclear ribonucleoprotein U)
- YBX1 (Y-box binding protein 1)
- DDX46 (DEAD-box helicase 46)
- DCD (dermcidin)
- MATR3 (matrin 3)
- NPAT (nuclear protein, coactivator of histone transcription)
- DOCK7 (dedicator of cytokinesis 7)
- COPG1 (coat protein complex I subunit gamma 1)
- MAD1L1 (mitotic arrest deficient 1 like 1)
- PCBP1 (poly(rC) binding protein 1)
- DDX50 (DExD-box helicase 50)
- OCRL (OCRL inositol polyphosphate-5-phosphatase)
- C4B (complement C4B (Chido/Rodgers blood group))
- U2AF1 (U2 small nuclear RNA auxiliary factor 1)
- IRF2BPL (interferon regulatory factor 2 binding protein like)
- HSP90B1 (heat shock protein 90 beta family member 1)
- DKC1 (dyskerin pseudouridine synthase 1)
- TOP2A (DNA topoisomerase II alpha)
- EXOSC6 (exosome component 6)
- RABGAP1 (RAB GTPase activating protein 1)
- RELA (RELA proto-oncogene, NF-kB subunit)
- PARP4 (poly(ADP-ribose) polymerase family member 4)
- MTM1 (myotubularin 1)
- LMNA (lamin A/C)
- TOPORS (TOP1 binding arginine/serine rich protein, E3 ubiquitin ligase)
- GTF3C5 (general transcription factor IIIC subunit 5)
- DDX39A (DExD-box helicase 39A)
- CPSF6 (cleavage and polyadenylation specific factor 6)
- ILF3 (interleukin enhancer binding factor 3)
- CDC16 (cell division cycle 16)
- ELOA (elongin A)
- SEPTIN9 (septin 9)
- TOP2B (DNA topoisomerase II beta)
- DDX17 (DEAD-box helicase 17)
- HSPA1L (heat shock protein family A (Hsp70) member 1 like)
- RPL4 (ribosomal protein L4)
- DDX5 (DEAD-box helicase 5)
- RFC2 (replication factor C subunit 2)
- B3GLCT (beta 3-glucosyltransferase)
- CLASP2 (cytoplasmic linker associated protein 2)
- EXOSC4 (exosome component 4)
- RPL10A (ribosomal protein L10a)
- CHD6 (chromodomain helicase DNA binding protein 6)
- EIF4A3 (eukaryotic translation initiation factor 4A3)
- RPL19 (ribosomal protein L19)
- ILF2 (interleukin enhancer binding factor 2)
- TUBB (tubulin beta class I)
- KIF5C (kinesin family member 5C)
- PARP1 (poly(ADP-ribose) polymerase 1)
- CSTA (cystatin A)
- HSPA1B (heat shock protein family A (Hsp70) member 1B)
- PPP1CB (protein phosphatase 1 catalytic subunit beta)
- RPS4Y1 (ribosomal protein S4 Y-linked 1)
- CUL2 (cullin 2)
- RPL21 (ribosomal protein L21)
- YWHAE (tyrosine 3-monooxygenase/tryptophan 5-monooxygenase activation protein epsilon)
- RPL14 (ribosomal protein L14)
- TUBA3E (tubulin alpha 3e)
- EIF4A2 (eukaryotic translation initiation factor 4A2)
- RPS8 (ribosomal protein S8)
- DHX9 (DExH-box helicase 9)
- SOX4 (SRY-box transcription factor 4)
- ARHGEF2 (Rho/Rac guanine nucleotide exchange factor 2)
- HSP90AB1 (heat shock protein 90 alpha family class B member 1)
- RPL6 (ribosomal protein L6)
- ANKRD62 (ankyrin repeat domain 62)

Set: BL1477 (PNKP)
